positive regulation of smooth muscle cell differentiation
Macaca mulatta, Gene Ontology annotations

Any process that activates or increases the frequency, rate or extent of smooth muscle cell differentiation.

Identifier: GO:0051152
Synonyms: up regulation of smooth muscle cell differentiation; up-regulation of smooth muscle cell differentiation; upregulation of smooth muscle cell differentiation
Parent terms: is a positive regulation of muscle cell differentiation; is a regulation of smooth muscle cell differentiation
Regulates: positively regulates smooth muscle cell differentiation
Child terms with annotated genes: positive regulation of vascular associated smooth muscle cell differentiation (6); positive regulation of ureter smooth muscle cell differentiation (1); positive regulation of kidney smooth muscle cell differentiation (1)
Aspect: biological process
Evidence codes: IEA electronic annotation

Genes annotated directly: involved in, IEA (6):
SIRT1, NOTCH1, OLFM2, NOTCH4, MYOCD, NOTCH2

Further genes annotated to more specific terms (7):
- CTH (cystathionine gamma-lyase)
- EFEMP2 (EGF containing fibulin extracellular matrix protein 2)
- ENG (endoglin)
- GPER1 (G protein-coupled estrogen receptor 1)
- KIT (KIT proto-oncogene, receptor tyrosine kinase)
- SHH (sonic hedgehog signaling molecule)
- SOD2 (superoxide dismutase 2)
